isopentenyl diphosphate biosynthetic process
Aspergillus nidulans FGSC A4, Gene Ontology annotations

The chemical reactions and pathways resulting in the formation of isopentenyl diphosphate, an isomer of dimethylallyl diphosphate and the key precursor of all isoprenoids.

Identifier: GO:0009240
Synonyms: IPP biosynthesis; IPP biosynthetic process; isopentenyl diphosphate anabolism; isopentenyl diphosphate biosynthesis; isopentenyl diphosphate formation; isopentenyl diphosphate synthesis
Parent terms: is a phospholipid biosynthetic process; is a isopentenyl diphosphate metabolic process; part of isoprenoid biosynthetic process
Child terms with annotated genes: isopentenyl diphosphate biosynthetic process, mevalonate pathway (3)
Aspect: biological process
Evidence codes: IBA biological aspect of ancestor

Genes annotated directly (1):
- idi1 (isopentenyl-diphosphate delta-isomerase IDI1): involved in, IBA

Further genes annotated to more specific terms (3):
- erg12 (mevalonate kinase)
- erg8 (phosphomevalonate kinase)
- mvd1 (diphosphomevalonate decarboxylase MVD1)
